Organism: Aspergillus nidulans FGSC A4
Source: Gene Ontology annotations
Aspect: molecular function
Evidence codes: IBA biological aspect of ancestor

Genes annotated directly (1):
- ANIA_05801 (putative mitochondrial carrier protein): enables, IBA

GO term: 3'-phosphoadenosine 5'-phosphosulfate transmembrane transporter activity
Enables the transfer of 3'-phosphoadenosine 5'-phosphosulfate, a naturally occurring mixed anhydride synthesized from adenosine 5'-phosphosulfate, from one side of a membrane to the other.
Identifier: GO:0046964
Synonyms: 3'-phosphoadenosine 5'-phosphosulphate transporter activity; adenosine 3'-phosphate 5'-phosphosulfate transmembrane transporter activity; PAPS transporter activity
Parent terms: is a adenine nucleotide transmembrane transporter activity; is a purine ribonucleotide transmembrane transporter activity; is a sulfur compound transmembrane transporter activity
